ABHD15-AS1 (Homo sapiens): relations recorded in curated interaction databases

ABHD15-AS1 interacts with TRIM25 (BioGRID) [PMID 29117863].